Organism: Gallus gallus
Source: Gene Ontology annotations
Aspect: biological process
Evidence codes: IBA biological aspect of ancestor; IEA electronic annotation

Genes annotated directly (2):
- BRIP1 (BRCA1 interacting protein C-terminal helicase 1): involved in, IBA
- FANCD2 (Fanconi anemia complementation group D2): involved in, IBA

Genes annotated directly: involved in, IEA (6):
- BRCA2 (BRCA2, DNA repair associated)
- DMC1 (DNA meiotic recombinase 1)
- FIGNL1 (fidgetin like 1)
- FIRRM (FIGNL1 interacting regulator of recombination and mitosis)
- HSF2BP (heat shock transcription factor 2 binding protein)
- RAD51 (RAD51 recombinase)

GO term: double-strand break repair involved in meiotic recombination
The repair of double-strand breaks in DNA via homologous and nonhomologous mechanisms to reform a continuous DNA helix that contributes to reciprocal meiotic recombination.
Identifier: GO:1990918
Parent terms: is a double-strand break repair; is a meiotic cell cycle process; part of reciprocal meiotic recombination
